# protein localization to Golgi apparatus

Organism: Bos taurus
Source: Gene Ontology annotations
Aspect: biological process
Evidence codes: IBA biological aspect of ancestor; IEA electronic annotation; ISS sequence or structural similarity

A process in which a protein is transported to, or maintained in, a location within the Golgi apparatus.

Genes annotated directly (6):
- ARFRP1 (ADP ribosylation factor related protein 1): involved in, IBA
- ARL1 (ADP ribosylation factor like GTPase 1): involved in, ISS
- BICD2 (BICD cargo adaptor 2): involved in, IBA; IEA
- COG7 (component of oligomeric golgi complex 7): involved in, ISS
- PAQR3 (progestin and adipoQ receptor family member 3): involved in, IBA; IEA
- SYS1 (SYS1 golgi trafficking protein): involved in, IBA

Genes annotated directly: involved in, IEA (6):
- GAK (cyclin G associated kinase)
- GCC2 (GRIP and coiled-coil domain containing 2)
- OBSL1 (obscurin like cytoskeletal adaptor 1)
- RAB6A (RAB6A, member RAS oncogene family)
- RIPOR1 (RHO family interacting cell polarization regulator 1)
- SORL1 (sortilin related receptor 1)

Further genes annotated to more specific terms (4):
- ARL5B (ADP ribosylation factor like GTPase 5B)
- TMED10 (transmembrane p24 trafficking protein 10)
- RAB6B (RAB6B, member RAS oncogene family)
- ARL5A (ADP ribosylation factor like GTPase 5A)

Identifier: GO:0034067
Synonyms: protein localisation in Golgi apparatus; protein localization in Golgi apparatus
Parent terms: is a protein localization to organelle
Child terms with annotated genes: protein retention in Golgi apparatus (2); protein localization to ERGIC (1); protein localization to Golgi membrane (4)
